LRCH2 (Homo sapiens): relations recorded in MSigDB transcription factor motif sets

LRCH2 has its expression controlled by BPTF; CUX1; FOXO4; GATA6; LEF1; MEF2A; NR3C1; PBX1; SOX5; SRY.